Organism: Homo sapiens
Source: ChEA3 tissue library, fibroblast
Content: genes co-expressed with the factor in samples of this tissue

Co-expressed genes (300):
RFPL4AP6, TMEM196, SRY, RP11-788A1.1, RLN1, HES3, MTCO1P55, STOML3, TRAV22, SOX3, RP11-462H3.2, MTND4LP3, FGF21, HSPA8P17, RP5-1106H14.1, KRTAP22-2, H2AC25, TMEM45B, RP11-495P10.4, NPM1P14, RP11-701H24.9, MSX2P1, DUSP29, RP11-240B13.2, PIH1D1,
KB-1592A4.16, EZHIP, RPL23A, PABPC1L2B, AKAIN1, DPRX, RP11-540D14.8, H2BC12L, RPL17, SMPDL3B, GAB4, EEF1A1P6, RAB19, OR2X1P, HNRNPA1P12, MRPS34, RP11-639F1.3, EDF1, CLCN1, GRB7, BAX, GPS1, AC027612.4, RANBP1, PTOV1,
PHB2, CDCA4P3, WBP1, SNHG32, ADRM1, RHOT2, AHCY, SMARCB1, C19orf48P, BRAT1, RPS29, RPS21, TRMT1, TRABD, CTD-2542C24.3, BCL2L12, H2BC6, AAMP, TENT5D, CHRNA6, RPL8, RBM42, RPL18A, TEPSIN, UBAP2,
INO80E, APEH, RCC1, FIGLA, SNRPA, DDX39B, SETP5, PELP1, GAPDHP56, SNURF, SLX9, TOP1MT, NME3, CTB-50L17.10, ING5, C12orf57, GALK1, NOP56, FAM201B, RNF167, ALG1L1P, FGF4, NDUFS7, EIF3G, RP11-472F14.4,
MAD1L1, STAP1, UCKL1, SLC75A1, SF3A2, SLX1A, HTR3A, CCDC124, BSG, SUGP1, CYP2D8P, PNKP, FAAP20, UBXN1, ARF5, PRMT1, PIN1, SNRPB, GUSB, H2BC7, SLC39A1, PRKAR1B, TRIM28, AC005477.1, PPP4C,
RP11-112L18.1, RPL13A, MRPL28, NMU, PTGES2, RBMX, HMG20B, ZNF444, EDDM3A, KCNC3, ATG4B, SCUBE2, ALYREF, TRAP1, MRPL4, AC096664.2, GPRC6A, TEAD4, SNRNP70, RPL18, PFAS, NOSIP, RNF5P1, WDR18, SIPA1,
CTA-313A17.5, NBEAL2, MZT2A, ELAVL1, CSKMT, NECTIN2, CRYGEP, SPPL2B, HDAC10, GET4, RP11-618P17.4, RBM10, CEP131, DCAF15, NDUFS8, NOP53, TONSL, USP43, PML, HSPBP1, MRPL38, RPS15, H1-10, RP13-395E19.4, THOC3,
POLD1, RPL35, GTF2H4, LYPLA2, LIG1, TKT, MFSD6L, SHKBP1, RPL27, H2BC8, CHTF18, PPP1CA, NDUFB11, HTR2C, TELO2, AURKB, G6PC3, SCAND1, CPSF1, MED25, SLC25A39, ACD, NAP1L1P2, EIF5A, AP000275.64,
ATP5F1D, EIF6, ARMC6, PUS1, XAB2, FANCG, FOXJ1, NDUFA11, UNC93B4, EWSR1, CORO1B, CTC-490E21.13, ARL6IP4, INTS11, AC012314.1, AC012314.2, AC012314.3, AC012314.4, AC012314.5, AC012314.6, PFN1, ADISSP, TCOF1, UBALD1, PRSS29P,
SLC33A2, LAMTOR4, CLASRP, MAEA, EIF3K, GRN, GRID2IP, RP11-207F8.1, PFDN6, RECQL4, MAGED4, RPL3, NHERF1, H3C8, FAM220CP, RUVBL2, FAM174C, SART1, RPS5, USP11, ETV4, SH3GLB2, CATSPER4, BAZ2A, ZNF280A,
FSD1, CENPV, HES7, UQCRH, CDK5RAP1, OBSL1, FAU, CD2BP2, GAK, MVB12A, RRP1, ZMYM3, SRRT, PMS2P2, RANBP3, MRPL12, RPL13, GRAMD1A, DHRS4L2, PRPF19, OTOP3, CDK10, IGSF8, DPP3, FBXL19,
MRPS26, MZT2B, FTLP12, KAT2A, FARSA, MLF2, WDR46, RPUSD1, PASK, ARFRP1, PRDX5, NEURL4, GCDH, TBL3, PUF60, PAGR1, THOP1, SLC25A1, ILF3, PTPN6, RALY, COASY, CNMD, RP4-559A3.7, SYMPK

Transcription factor: IRF3 (interferon regulatory factor 3)
